MM1.R fully filtered -db SNP
Homo sapiens, Enrichr library Enrichr Users Contributed Lists 2020

Set type: gene lists contributed by users
Resource: https://maayanlab.cloud/Enrichr

Genes (27):
- ANPEP (alanyl aminopeptidase, membrane)
- DLG3 (discs large MAGUK scaffold protein 3)
- EGR4 (early growth response 4)
- ERCC6 (ERCC excision repair 6, chromatin remodeling factor)
- ERN1 (endoplasmic reticulum to nucleus signaling 1)
- FAM120C (family with sequence similarity 120 member C)
- FMO1 (flavin containing dimethylaniline monoxygenase 1)
- GALNT5 (polypeptide N-acetylgalactosaminyltransferase 5)
- GPCPD1 (glycerophosphocholine phosphodiesterase 1)
- GSPT2 (G1 to S phase transition 2)
- HOXC13 (homeobox C13)
- KIAA0319 (KIAA0319)
- LRFN1 (leucine rich repeat and fibronectin type III domain containing 1)
- MCTP2 (multiple C2 and transmembrane domain containing 2)
- NR2F6 (nuclear receptor subfamily 2 group F member 6)
- OR10AG1 (olfactory receptor family 10 subfamily AG member 1)
- PDCD6IP (programmed cell death 6 interacting protein)
- PDIA5 (protein disulfide isomerase family A member 5)
- PRICKLE1 (prickle planar cell polarity protein 1)
- PRKG1 (protein kinase cGMP-dependent 1)
- PUS1 (pseudouridine synthase 1)
- RFX6 (regulatory factor X6)
- RNF24 (ring finger protein 24)
- SLCO1C1 (solute carrier organic anion transporter family member 1C1)
- ZBTB47 (zinc finger and BTB domain containing 47)
- ZNF729 (zinc finger protein 729)
- ZP2 (zona pellucida glycoprotein 2)
